Organism: Homo sapiens
Source: Enrichr library Rare Diseases AutoRIF ARCHS4 Predictions
Set type: genes associated with a disease
Resource: https://amp.pharm.mssm.edu/geneshot/

Genes (200):
ABCA2, ABR, ADAM11, AGAP2, AK5, AKAP11, APBA1, APBB1, APLP1, ATP1A3, ATP2B2, ATP2B3, ATP6AP2, ATP6V0A1, ATP6V1B2, BACE1, BRSK1, BSN, C12orf42, CABP1, CADM3, CALM1, CAMK2A, CAMK2B, CAMKK2,
CBLN3, CD59, CD99L2, CDC42EP3, CDC50A, CEND1, CHN1, CLCN4, CLIP3, CNTN1, CNTNAP1, CPLX1, CPLX2, CTIF, CTSF, DDX60L, DENND5B, DIRAS1, DIRAS2, DKK3, DLG4, DLGAP1, DMXL2, DNAJC6, DNM1,
DYNC1I1, EDIL3, EFR3A, ENO2, EPG5, FAIM2, FAM163B, FBXL16, FGF1, FKBP9, GABARAPL1, GABBR1, GABRA1, GABRB2, GABRD, GAS7, GDI1, GLRB, GNAO1, GNAT1, GOLT1B, GRIN1, HCN2, HPCAL4, IDS,
IGIP, IMPG1, IQSEC3, ITM2B, KCNA2, KCNC1, KCNC2, KCNJ9, KCNMA1, KCNS1, KCNT1, KIAA0513, KIF1A, KIF3C, KIF5A, KLF9, LGI3, LYNX1, MAP1A, MAPK8IP2, MAPRE3, MARK2P9, MBP, MICAL2, MTURN,
MYO5A, NAPB, NCDN, NCS1, NDFIP1, NDRG4, NEK7, NFASC, NPTN, NPTXR, NTSR2, OGFRL1, OLFM1, OR13A1, PACSIN1, PCDHGC5, PHYHIP, PI16, PJA2, PLEKHB1, PLPPR2, PNMA8B, PPFIA4, PPP2R2C, PPP2R5B,
PPP3R1, PREPL, PRKACB, PRKAR1B, PRKCE, PRNP, PRUNE2, PSD, PTGDS, RAB3A, RAB6A, RAB7A, RALGPS2, RASGRF1, RCAN2, RCVRN, RIMS3, RLBP1, RPH3A, RTN3, RTN4, RUSC2, SCAMP5, SCN2A, SEPTIN4,
SEPTIN5, SERINC1, SERINC3, SH3GL2, SIRPA, SLC12A5, SLC17A7, SLC1A2, SLC22A17, SLC6A1, SLC6A17, SLC6A7, SLC8A2, SLC9A6, SMIM43, SNAP25, SNAP91, SNCB, SNPH, SNRPCP16, SPOCK1, SPRYD3, SPTBN4, STX1A, STX1B,
SULT4A1, SV2B, SYN1, SYN2, SYNGR1, SYNJ1, SYP, SYT1, SYT11, THY1, TKTL2, TMEM151A, TMEM151B, TMEM59L, TMOD2, TOLLIP, TPPP, TSPAN7, TUBB4A, UNC13A, VAMP2, VSNL1, YWHAH, ZDHHC4P1, ZNF365

Set: Mental retardation Wolff type
